Organism: Rattus norvegicus
Source: miRDB v6.0
Method: targets predicted by MirTarget, scored from 50 to 100; a score above 80 is most likely real

Predicted targets, score 80 to 90 (200):
Lrrc28, Kxd1, Meig1, Nedd4, Foxd1, Ppfia2, Galnt2, Ppp3cb, Vip, Macroh2a1, Exo5, Cnot9, Tdg, Ptp4a1, Idh1, Pdcd10, Scn8a, Atp2b2, Usp45, Sack1f, Tbl1xr1, Per2, Ddit4, B4galt6, Wipf1,
Tasp1, Unc5c, Irx4, Camk2d, Cars1, Kcnj6, Stag2, Fam110b, Vkorc1l1, Ubn1, Ebf2, Bcl2l11, Cyp2a2, Ccdc43, Tmed2, Cblb, Zdhhc21, Atp6v0d1, Itga6, Impact, Ddx19b, Phtf2, Nhlh2, Rbm25, Cfap68,
Sec61a2, Slc38a2, Irs1, Pcgf5, B3gnt5, Ednra, Cul2, Mex3b, Dock7, Cmah, Gnai1, Lipi, Asb3, Smad1, P2ry10b, 9330159F19Rikl, Cbfb, Plpp6, Lpar3, Tmem200a, Haus4, Nefl, Atp6v1c1, Fam43a, Ypel5,
Necap1, Me1, Ube2i, Gfpt2, Lin28a, Itfg1, Josd1, Scara5, Lefty1, Mmd, Pank3, Etaa1, Man1a2, Nt5e, Dll4, Lrrc8d, Zup1, Ccnk, Gpm6b, Niban3, Ppp1r12a, Cyb561, Usp47, Arhgef3, Dpy19l1,
Ntng1, Zfp608, Mims2, Aff4, Arl13b, Lrfn2, Epb41l3, Adamts9, Ksr1, Atg12, Smc5, Zbtb39, Snx18, Slc35d3, Ube2j1, Atp2a2, Gabarapl2, Nedd4l, Gria2, Tenm3, Gja1, Lrrc40, Garre1, Prl7a4, Tfdp1,
Mab21l1, Crhbp, Abcg5, Ppp3ca, Snx10, Fst, Dolpp1, Myh11, Rab38, Dsc2, Rab15, Meox2, Lrrc61, Atosa, Tmeff1, Marchf6, Arf4, Kdm3a, Rai14, Syngr3, Kctd8, P4ha2, Rad23b, Calcr, Wdr82,
Tmem175, Bmp5, Gnpda2, Apaf1, Nav3, Nkx2-2, Chst1, Ppp4r4, Dpy19l4, Cables1, Zcchc24, Omg, Slc35c1, Coq3, Scn9a, Dennd10, Gucy2c, Rab4b, Terb2, Capza1, Becn1, Lrrc17, Fign, Foxb1, Nfatc3,
Cyria, Hells, Mtdh, Sos1, Rps6ka2, Rab33b, Asah1, Prickle1, Septin8, Abl1, Neurod1, Ndel1, Maml1, Reep3, Aida, Siah2, Elmod2, Cdc37l1, Snai1, Zfp709l1, Fkbp3, Nap1l5, Mboat1, Nus1, Fbxo42

Predicted targets, score 90 to 100 (138):
Abcd2 Actc1 Actr1a Adam19 Adra2a Afap1l2 Ankhd1 Ankrd17 Ano4 Ap3s1 Arid4a Ascc3 Azin1 Bnc1 Bnip3l Brd1 Btnl5 Btnl7 C9orf72 Calu Capn5 Capn7 Ccne2 Ccnjl Ccnt2
Celsr3 Cep41 Chd1 Chka Col13a1 Cpsf6 Cth Cyp24a1 Ddah1 Desi2 Dnmt3a Eed Elavl2 Eml4 Erlin1 Exoc6 Extl2 Fam117b Foxg1 Gabra5 Gabrb1 Galnt3 Gatm Glcci1 Gldc
Gli2 Gnai2 Grm3 Gtf2h4 Il21r Irf4 Katnbl1 Klf10 Klhl20 Lhx8 Mbnl3 Mcf2l Mfsd6 Mier3 Mitd1 Mttp Mtx1 Myo9b Nfat5 Nsg1 Osbpl8 Oxr1 Pawr Pcdh17 Pde7a
Pfn2 Pgm1 Pik3cd Pip4k2a Plch1 Plppr4 Pnkd Polr3e Polr3g Ppid Ppp1r18 Ppp3r1 Pptc7 Prdm1 Ptgfrn Ptpn13 R3hdm1 Rab32 Rapgef2 Rarg Rasd1 Rfx6 Rfx7 Rgs8 Rhebl1
Rimbp2 Rrad Rundc3b Runx2 Samd4a Scn1a Scn2a Scn3a Sema6b Setd5 Sgcb Six4 Skp2 Slc12a6 Slc15a2 Slc35f1 Slc7a10 Snapin Snx16 Snx33 Socs1 Sox9 Spast Spen Srsf7
Stim2 Stk10 Stk39 Stox2 Tbc1d10b Tmem181 Tnrc6a Tnrc6b Trpm7 Twf1 Xkr4 Yaf2 Ythdf3

Transcript models since retired from RefSeq, score 80 or more (2):
- NM_001106384
- NM_001106635

microRNA: rno-miR-30b-5p
